PFOCR Pathway Figure Associations 2024
Organism: Homo sapiens
Source: Harmonizome
Sets of genes/proteins extracted from pathway figures in research publications using optical character recognition, updated for 2024

HMGCR (PMC1779623__F8; Hmgcr in the Corpus Allatum Controls Sexual Dimorphism of Locomotor Activity and Body Size via the Insulin Pathway in Drosophila (Pathway Figure Optical Character Recognition, ))
BLM, CDH1, SMAD2, SMAD3 (PMC10564423__F8; Schematic diagram illustrated how core fucosylation regulated alveolar epithelial cells senescence in pulmonary fibrosis through TGFB/Smad2/3 pathway in vivo and in vitro (Pathway Figure Optical Character Recognition, ))
AR, GSK3B, LRRK2, PINK1 (PMC2896944__F3; Hsp90 shelters aberrant neuronal proteins (Pathway Figure Optical Character Recognition, ))
AXIN1, NODAL, PITX2 (PMC1940036__F6; Wnt/Axin1/Beta-Catenin Signaling Regulates Asymmetric Nodal Activation, Elaboration, and Concordance of CNS Asymmetries (Pathway Figure Optical Character Recognition, ))
GLI1, GLI2, SMO, SUFU (PMC10179672__F4; Ligands, receptors, and transcriptional regulators of Hedgehog signaling pathway (Pathway Figure Optical Character Recognition, ))
CTNNB1, PREP, SFRP1, SFRP2, WNT1, WNT2 (PMC2966944__F8; Cartoon summary of expression and anatomical data, and a model for phases of A/P axis re-organization (Pathway Figure Optical Character Recognition, ))
CRP, HP, RELA, RPIA (PMC2583496__F2; Global regulation of the E (Pathway Figure Optical Character Recognition, ))
APP, BDNF, HAP1, HTT, NGF (PMC3206090__F2; Convergent pathogenic pathways in Alzheimer's and Huntington disease: Shared targets for drug development (Pathway Figure Optical Character Recognition, ))
BAX, ENDOG, FADD, FAS, TRADD, TRAF2 (PMC2823977__F1; REACTIVE OXYGEN SPECIES, CELLULAR REDOX SYSTEMS AND APOPTOSIS (Pathway Figure Optical Character Recognition, ))
GSK3B, JAK2, SP1, STAT3, TLR4 (PMC10605176__F1; Neuroprotection by the volatile anesthetics sevoflurane and isoflurane (Pathway Figure Optical Character Recognition, ))
EGF, EGFR, EPS15 (PMC1832185__F2; Dose-dependent entry routes for the EGFR (Pathway Figure Optical Character Recognition, ))
APOB, ECI1 (PMC2547880__F6; Average rate constants and flux distribution of apo B lipoproteins in response to the diet high in complex carbohydrate (CHO diet; A) and in response to the diet high in monounsaturated fat (MUFA diet; B) in 12 subjects (Pathway Figure Optical Character Recognition, ))
CCND1, DCX, HPCA, MFGE8, MTOR (PMC11317487__F0; Graphical abstract and proposed pathway of rhMFGE8 administration attenuate hippocampal injury by improving neurogenesis in SAH models (Pathway Figure Optical Character Recognition, ))
E2F4, E2F5, MYC, SMAD3, SMAD4, SP1 (PMC2639747__F1; Smad3 in TGFB-induced antiproliferative transcriptional responses (Pathway Figure Optical Character Recognition, ))
LRP4, MMP3, MUSK (PMC11019597__F3; Heterologous fibrin biopolymer as an emerging approach to peripheral nerve repair: a scoping review (Pathway Figure Optical Character Recognition, ))
HIF1A, HRAS, SRC (PMC10451275__F3; Changes in subcellular localization of Ras upon S-nitrosylation (Pathway Figure Optical Character Recognition, ))
APAF1, BAD, BAX (PMC10380946__F6; Involvement of Polyunsaturated Fatty Acids in Apoptosis Mechanisms and Their Implications in Cancer (Pathway Figure Optical Character Recognition, ))
CD44, IFNGR1, IGF1, ILK, MERTK (PMC11040290__F1; Emerging role of galectin 3 in neuroinflammation and neurodegeneration (Pathway Figure Optical Character Recognition, ))
CDK2, CDK4, MDM2 (PMC187486__F8; Effects of Cdk4 disruption on the pathways controlling senescence and transformation (Pathway Figure Optical Character Recognition, ))
CD38, SIRT1, TNKS (PMC10917541__F3; NMN-mediated longevity and the main reasons for decreasing NAD+ level with age (Pathway Figure Optical Character Recognition, ))
DAB1, GSK3B, RELN, SRC, VLDLR (PMC2246131__F7; Schematic diagram showing the possible effects of the reelin pathway in protection from CM (Pathway Figure Optical Character Recognition, ))
BDNF, GSK3B, NGF, PTEN (PMC1525228__F9; Diagram depicting the mechanism by which NGF may inhibit GSK-3B and promote axon growth (Pathway Figure Optical Character Recognition, ))
DHPS (PMC10546030__F2; Methionine biosynthesis and metabolism: Diagram of metabolic pathway showing aspartate family pathway, metabolism of methionine and cysteine biosynthesis (Pathway Figure Optical Character Recognition, ))
BHMT, CBS, MTHFR (PMC10302777__F2; Betaine as a Functional Ingredient: Metabolism, Health-Promoting Attributes, Food Sources, Applications and Analysis Methods (Pathway Figure Optical Character Recognition, ))
JAK1, STAT3, TLR2 (PMC10487526__F9; Proinflammatory immune response in BV-2 microglial cells induced by NfEVs (Pathway Figure Optical Character Recognition, ))
ALOX15, ALOX15B, C2, MT-CO2, GLA (PMC1440856__F1; Omega-6 and -3 fatty acids & Prostate Cancer (Pathway Figure Optical Character Recognition, ))
GSDMD, SGK1, SLC6A12 (PMC11186373__F8; Sodium chloride promotes macrophage pyroptosis and aggravates rheumatoid arthritis by activating SGK1 through GABA receptors Slc6a12 (Pathway Figure Optical Character Recognition, ))
BMP2, CTNNB1, KL, RUNX2, WNT7B (PMC10151763__F2; Klotho’s impact on diabetic nephropathy and its emerging connection to diabetic retinopathy (Pathway Figure Optical Character Recognition, ))
BMP2, BMP7, MAPK1 (PMC2638772__F9; Model whereby increased Fgfr3 signaling in chondrocytes causes premature synchondrosis closure and unification of ossification centers (Pathway Figure Optical Character Recognition, ))
BAD, EIF4E, PTEN, RHEB, TSC2 (PMC2269037__F3; PI3K/AKT signaling pathway activated by 3Alpha-diol (Pathway Figure Optical Character Recognition, ))
